Organism: Homo sapiens
Source: Enrichr library DisGeNET
Set type: genes associated with a disease
Resource: https://www.disgenet.org

Genes (9):
- TPH2 (tryptophan hydroxylase 2)
- DRD3 (dopamine receptor D3)
- HTR1A (5-hydroxytryptamine receptor 1A)
- CLOCK (clock circadian regulator)
- BDNF (brain derived neurotrophic factor)
- LIN7A (lin-7 cell polarity scaffold A)
- SYN3 (synapsin III)
- CDH13 (cadherin 13)
- SLC6A4 (solute carrier family 6 member 4)

Gene list: Adult attention deficit hyperactivity disorder
